# tubulin-tyrosine ligase activity

Organism: Candida tropicalis MYA-3404
Source: Gene Ontology annotations
Aspect: molecular function
Evidence codes: IEA electronic annotation

Catalysis of the reaction: ATP + detyrosinated alpha-tubulin + L-tyrosine = alpha-tubulin + ADP + phosphate.

Genes annotated directly (1):
- CTRG_00209 (putative tubulin tyrosine ligase): enables, IEA

Identifier: GO:0004835
Synonyms: tubulinyl-tyrosine ligase activity
Parent terms: is a acid-amino acid ligase activity; is a catalytic activity, acting on a protein
